Bovine enteric coronavirus (strain 98TXSF-110-ENT): curated Gene Ontology annotations
Source: UniProt-GOA
Evidence codes: ISS sequence or structural similarity

host cell cytoplasm (cellular component, GO:0030430)
- rep (Replicase polyprotein 1ab): located in, ISS

cysteine-type deubiquitinase activity (molecular function, GO:0004843)
- 1a (Replicase polyprotein 1a): enables, ISS

methyltransferase cap1 activity (molecular function, GO:0004483)
- rep: enables, ISS

sialate O-acetylesterase activity (molecular function, GO:0001681)
- HE (Hemagglutinin-esterase): enables, ISS
